MAP3K3 (Homo sapiens): relations recorded in MSigDB transcription factor motif sets

MAP3K3 has its expression controlled by CEBPA; CEBPB; EGR2; FOXJ1; FOXO4; GATA1; GFI1; GTF3A; LMO2; MAZ; MEIS1; NHLH1; REPIN1; SOX9; SP1; STAT6; TCF3; TFAP4; ZBTB14.